transmedullary neuron Tm12
Drosophila melanogaster, Alliance of Genome Resources curated wild-type expression

Transmedullary wide-field neuron that terminates in lobula layers 3 and 5 with bleb-type arborizations. It displays fine arborizations in medulla layers M1, M2, M3, M4, M5, M6, M8 and M9, and has bleb-type arborizations in layers M6 and M9 (Fischbach and Dittrich, 1989; Morante and Desplan, 2008). It is a cholinergic neuron (Varija Raghu et al., 2011).

Identifier: FBbt:00003800
Synonyms: Tm12
Parent terms: is a wide field transmedullary neuron; is a adult cholinergic neuron

Genes expressed here (2):
- ap (apterous): (adult stage, in situ reporter) PMID:18403201
- ChAT (Choline acetyltransferase): (adult stage, in situ reporter) PMID:21120933
